Gene set: U2 snRNP (GO:0005686)
Species: Caenorhabditis elegans
Database: WormEnrichr library GO Cellular Component GeneRIF Predicted zscore
Set type: genes predicted for the term from their co-expression with genes already linked to it

Genes (200):
act-2, air-1, ani-1, aos-1, ari-1.4, atx-3, B0205.1, bath-42, brf-1, bub-3, C08F8.3, C13G5.2, C17G10.1, C49F5.6, C50B6.3, ccep-97, cdc-25.1, cdc-5L, cdk-1, cdt-2, cec-10, ced-2, cey-3, chk-1, citk-2,
cku-70, cpb-3, ctf-4, ctnb-1, cyb-1, cyb-2.1, cyb-2.2, cyk-4, czw-1, daf-18, deps-1, dnj-11, dnsn-1, drp-1, drsh-1, dsb-2, dscc-1, dut-1, efl-1, egc-2, egg-3, eif-2A, ent-5, era-1, ergo-1,
exo-3, F02E8.4, F10E9.3, F14D7.2, F14H3.4, F14H3.5, F23D12.2, F26G1.1, F26G5.1, F40F8.11, F41G3.6, F44E2.7, F46B6.5, F48A11.4, F52B5.2, fcp-1, fem-3, fsn-1, gld-3, glh-3, glp-1, gon-14, gon-4, gpd-1, gyg-2,
H04D03.2, H31G24.3, har-2, hat-1, him-17, hira-1, hrpf-2, hsr-9, icp-1, ifet-1, ima-2, inx-22, isw-1, jhdm-1, K07A1.17, K09E3.7, klc-1, kle-2, lex-1, lin-54, lotr-1, mcm-10, mcm-2, mcm-3, mcm-4,
mcm-6, mcm-7, mdt-8, meg-1, meg-2, meg-3, meg-4, mes-1, mes-4, mex-5, mex-6, mig-5, mip-2, mre-11, mrg-1, msh-2, mut-7, nasp-2, nefr-1, nemp-1, npp-10, npp-15, npp-19, npp-5, oops-1,
orc-1, orc-4, pash-1, pcn-1, pgap-1, pid-3, pig-1, plk-1, pold-1, pos-1, pph-4.2, psf-3, puf-11, puf-6, R09A8.2, R11H6.5, rad-51, rad-54.L, rae-1, ran-1, rcor-1, rfc-3, rif-1.1, rnr-1, rpap-2,
rpb-3, rpn-5, rpn-9, rpt-1, sas-6, scc-1, set-14, sin-3, skp-1, smc-5, smg-4, sna-2, snpc-1.2, snpc-4, spn-4, spt-16, sumv-1, sun-1, T05F1.2, T07C4.3, T12G3.6, T19H12.2, T22D1.5, T24D1.2, T26A5.6,
tba-1, tbc-2, tbp-1, tim-1, trcs-2, trul-1, ufd-3, ulp-2, unc-59, vps-39, vrk-1, W06B4.1, wago-1, wdr-4, wdr-5.3, wee-1.3, Y106G6H.6, Y14H12B.2, Y24F12A.1, Y54G2A.12, zen-4, zif-1, zipt-2.4, zwl-1, zyg-12
